Organism: Homo sapiens
Source: Harmonizome dataset DISEASES Text-mining Gene-Disease Association Evidence Scores
Set type: disease
Association: gene-disease associations from automated text-mining of biomedical literature
Measurement: association by text-mining

Genes (24):
- GHR (growth hormone receptor)
- IGF1 (insulin like growth factor 1)
- IGFBP3 (insulin like growth factor binding protein 3)
- CKAP2 (cytoskeleton associated protein 2)
- STAT5B (signal transducer and activator of transcription 5B)
- VGLL3 (vestigial like family member 3)
- GHRHR (growth hormone releasing hormone receptor)
- POU1F1 (POU class 1 homeobox 1)
- PROP1 (PROP paired-like homeobox 1)
- IGFALS (insulin like growth factor binding protein acid labile subunit)
- INS (insulin)
- GH1 (growth hormone 1)
- LHX3 (LIM homeobox 3)
- IGFBP2 (insulin like growth factor binding protein 2)
- HESX1 (HESX homeobox 1)
- CHMP2B (charged multivesicular body protein 2B)
- IGFBP1 (insulin like growth factor binding protein 1)
- PITX2 (paired like homeodomain 2)
- GHRH (growth hormone releasing hormone)
- VASP (vasodilator stimulated phosphoprotein)
- JAK2 (Janus kinase 2)
- TOP3A (DNA topoisomerase III alpha)
- PRL (prolactin)
- GNRH1 (gonadotropin releasing hormone 1)

Set: laron syndrome
OMIM mapping confirmed by DO. [SN]. (Human Disease Ontology, DOID_9521)
